Factor: FIP1L1 (factor interacting with PAPOLA and CPSF1)
Species: Homo sapiens
Database: ChIP-Atlas target genes
Method: ChIP-seq peaks within 1 kb of the transcription start site, averaged over public experiments; at most 1,000 genes are listed

Genes ranked by mean peak score (1000):
H2AC19, H2AC18, H3C15, H3C14, H4C11, H1-2, H4C12, H2BC11, H2AC11, H3C2, H4C15, H4C14, H2BC21, H2AC20, H2AC21, H4C3, TOP3B, MRPL40, HIRA, H2BC18, H3C13, MTRNR2L8, H2AC17, H1-4, H2BC12,
H2AC12, ADARB1, H2BC17, FLOT1, H2AX, E2F3, MTRNR2L2, EGR1, H2AC16, SNAPC5, SLC38A2, EDC4, ZC3H10, H2BC5, HNRNPF, H2BC8, H2AC8, DCAF10, H2BC4, H2AC6, H3C3, H2AC14, KANSL3, DDAH2, NUP214,
CUL7, WDR74, POU2F3, C12orf57, STX16, H3C4, TSPOAP1, SUMF2, DNAJB4, CRKL, PRAME, SYNRG, SMARCD2, SYCE2, DNAJC9, NBPF1, PRRT2, H2AC4, DHRS2, PHF1, AURKAIP1, H3C12, AKAP8, DHPS, EIF2D,
CLTC, H3C10, NDUFS7, H1-5, B3GALT4, H2BC14, STX18, CCDC85B, RAD23A, POLR2J3, TRNAU1AP, VPS28, JUNB, CD68, DPY19L4, VWA7, LZTR1, CTNNB1, H2BC7, H2AC7, MAZ, PEX3, ADAT2, YTHDF2, THAP7,
TRMT2A, RANBP1, POMZP3, PPIA, SPATC1L, GPN2, GTF2H2C, ZNF800, DNAJB14, AMDHD2, PEX39, POFUT4, GTF2H2C_2, MTF2, H4C5, FUS, POLDIP3, VDAC2, GTF2H2, MED23, TMEM242, NOL7, UCKL1, ADNP, UBE2L3,
WWOX, IPO13, HSPA5, RHOBTB3, PPIL2, H4C2, EXOSC6, THOC6, HCFC1R1, NAT10, PSMD3, HEMK2, MED15, C18orf32, RPS20, FAM53C, CDC25C, KMT2A, H3-3B, NUF2, FAM3C, ZNF425, ZNF398, TMEM222, NSFL1C,
SCAND1, MYLIP, DNAJB1, ARID1A, RPS3, IQSEC3, E2F6, MORC3, TRIM37, MCL1, MAN2C1, PRKRIP1, ZBTB45, CDK11A, UAP1, EIF1, ACTB, MRPL21, IGHMBP2, TNFSF9, SCRIB, PSMG1, PRDX1, KRABD2, KIF22,
PSMF1, MTHFD2, TJP3, KMT2C, DCP1A, MAT2A, RABGGTA, SECISBP2, MRTO4, EMC1, RPL12, LRSAM1, DDX1, NFAT5, SLX9, ASNS, GGA2, ZC3H6, SRSF2, MFSD11, SEC13, ZCCHC4, TDP2, ACOT13, H4C9,
CRBN, COX18, NFE2L2, ARHGAP4, PCBP2, SNAP29, PI4KA, H2BC15, H2AC15, HMGN2, METTL9, LRRC37A3, GCN1, SCAMP3, SIRT4, HNRNPH1, SDF2L1, GORASP2, TLCD1, POFUT3, ATAD2B, ZNF335, ATF4, RABL2A, H3-7,
ZNF76, C5orf24, EFTUD2, DNAAF19, NXF1, GLUL, HSPA1B, STMP1, COMT, VARS1, AHCTF1, PLS1, CPPED1, CCNL2, ZER1, UBE2D3, SLC24A1, SELENOH, INTS14, NCBP2AS2, NCBP2, GEMIN7, UBC, SOD2, PDRG1,
KPNA2, CDC73, BMI1, WTAP, RAB36, PHF19, EEF1A1, MOB4, CCDC88A, USP3, ABCF3, KMT2E, RRM2, AGK, TOB2, RPL10A, HNRNPAB, H4C1, MARCHF7, SLC25A51, DUSP1, FOS, SLC7A5, MDM4, ZNF786,
ZNF3, PRKAG1, IBA57, GBA1, ATXN2L, RCOR3, UBFD1, EARS2, H2BC13, H2AC13, SF3A3, POLR3E, TTC4, FOSL1, COPS7B, TMSB10, ADPRS, ZNF34, PYGO2, LOC101928120, SLC39A7, RXRB, RGL2, RBM4B, CYREN,
SRSF10, H3C7, LRP2BP, ANKRD37, ACYP2, SACK1D, ZNF343, NME6, GOSR2, PHF12, H4C4, LDHA, TBC1D13, RTL10, GNB1L, NRF1, C19orf53, ADI1, PCIF1, MRPS5, MRPL58, MKRN2, TMEM230, SYT7, HERPUD1,
ITGB1BP1, CPSF3, SAYSD1, TTI2, SRRM3, DYNLL2, SFPQ, TDRD7, FAM228B, DIDO1, NFYC, NRAS, NEU1, TSEN15, POLG2, MAPK1, MAPK1IP1L, H1-3, FLYWCH1, DDIT4, SLC3A2, PUSL1, ACAP3, FBXO4, PPP5D1P,
CALM3, ARL6IP1, RHOT2, RHOF, WDR4, RPP38, TMEM41A, RPSA, GFER, ATAT1, NDST2, NASP, TFRC, TATDN3, NSL1, STAM2, GCFC2, POM121C, ZKSCAN2, FAM133B, REXO4, TOB1, EPN1, GATD3B, GATD3,
MTRNR2L9, BMS1, ZSCAN31, PAXBP1, GAGE2C, GAGE2B, GAGE2A, BCLAF1, SLC16A1, GADD45A, YARS1, S100PBP, RWDD1, RABGEF1, NUCKS1, SRSF7, CALR, TMEM68, TGS1, PDAP1, BUD31, EPRS1, WDR43, GTF2IRD2B, LATS1,
AGO3, LRRC61, DNAJB12, ACTR3C, SLC35E2A, SERPINB9, TPI1, TARDBP, ECI1, ZMPSTE24, MEMO1, ARHGAP22, IPO4, INTS12, H4C8, GSTCD, FAM227B, DTWD1, PAF1, REX1BD, SLC35E2B, UBE2S, NUDT17, LRRC59, ICE2,
KDM1A, RPL5, SCML1, PPP6R1, HUS1, C17orf75, MRPL12, HBQ1, CYCS, MAPK8IP3, TAOK2, SCO2, FAM131A, SLC33A2, COX20, CCDC97, ADAT1, SAR1B, HINT3, INO80C, CDH24, ATF3, STARD7, SRCAP, LOC730183,
CLPB, CIZ1, ID1, DRG2, TRUB2, DNPH1, COQ4, ZNF74, NRL, CHD1L, ZCWPW1, RPL13, MEPCE, SLC39A6, LUC7L3, ARHGEF12, KPNB1, SLC39A13, TOR1B, PRKAB2, NKIRAS1, CHD1, RNF32, OTUD7B, CASP2,
AHI1, CITED2, FZD1, FBXO5, HPCA, EXOC2, ATP6V0D1, GMPPB, ERCC6L2, CHMP7, TIGD1, MRPL44, EIF4E2, SRSF11, NDUFB2, DYRK1B, RPS15A, CEBPB, KLHL27, VARS2, RRP1, NUP62, KATNA1, IL4I1, ATF5,
RSPH3, TACO1, H3C8, NR1H3, ACP2, DGCR8, SPRTN, FOXJ3, EXOC8, NDUFS3, KBTBD4, KDM3B, FTH1, PALB2, H2BC26, H2AC25, GTPBP3, DCTN5, ANO8, NUP85, COMMD1, CCT4, RPLP0, PRKRA, PJVK,
B3GALNT2, USPL1, HMGB1, CENPS-CORT, CENPS, RPS8, SELENOT, EIF4A3, ZNF554, RFXANK, BORCS8, TBC1D14, RPLP1, DPP8, RPL15, UTP18, PTPN4, MBTD1, PXMP2, POLE, ZNF248, ENOSF1, NUP54, ATXN7L2, C7orf25,
SETD6, SESN2, BRWD1, NSUN4, INPP5K, ZNF770, MRPS15, IDI1, DNAJB2, ATL3, YBX1, NADK2, KMT2D, HSPA1L, HSPA1A, ZNF581, ZBTB35, NPAS4, NAGK, CCDC71L, MRPS26, SNAP47, JMJD4, DHX9, JMJD1C,
TRPC4AP, SRSF6, SETD5, ZNF35, USP17L5, USP17L30, USP17L29, USP17L28, USP17L27, USP17L26, USP17L25, USP17L24, FSCN1, TXN2, NCOA5, CHMP2A, IQUB, DYNC2I1, SLC25A10, ZNF513, PTCD1, CPSF4, SCAF8, RABL2B, BPTF,
CFAP410, TXNDC11, PCK2, SRCIN1, N4BP3, ANO10, ABHD5, UFSP1, TUBA1B, CALM2, SOD1, RBSN, MND1, ZNF583, CAPRIN1, NOTCH2NLC, FUCA2, RPS3A, NUCLEOLIN, ODC1, PSMD11, DNAJA3, HNRNPDL, ENOPH1, DCPS,
COG2, BBLN, PITHD1, MRPL4, ABCA3, OARD1, NFYA, HNRNPD, DUS1L, ANKRD36, LOC102724594, U2AF1, LSM2, TUBD1, RPS6KB1, ZNF446, EEF2, HEATR5A, CCNI, SLC44A1, RBM4, GGNBP2, DHRS13, CHAC1, BCR,
BAG6, YBEY, POMT1, P4HA1, MCM3AP, DMAP1, AMD1, TIGD5, R3HCC1, EEF1D, TRA2B, TMED1, DARS1, RBM15, SUDS3, MSH5, KLHL18, KIF9, CNTRL, C5, ARL8B, TSN, FANCI, ADK, MTFR2,
FBXW2, EIF4A1, BRD2, XPC, RSRP1, PIP4K2B, LSM3, ZNHIT2, GPN3, TSLIG3C, FAM216A, EEF1AKMT4-ECE2, EEF1AKMT4, CRCP, ALG3, LRRC37B, MTRFR, SNRNP35, BAG2, C22orf39, CBLL1, JMJD8, FAM156B, FAM156A, CALM1,
ING1, USP15, PGS1, LSM8, H2BC12L, PGRMC2, ESCO1, ZFAND5, TUBB2A, PYCR2, C1QTNF5, RIF1, PARK7, TOR1AIP1, PCBD2, NOM1, XYLB, XKR7, SELENOI, ADGRF3, SACK1E, NDUFB10, LRCH4, GTF2A2, FBXO24,
FAM222B, AARS2, NDUFAB1, WASL, GARS1, SLC25A13, HMGA1, EIF2S2, AP3S2, SAMHD1, CACNB3, RPS16, RAB35, ZNF609, GMCL1, IST1, CFL1, ARFGAP2, ZBTB4, TXLNA, TPK1, TOE1, TK1, POLR2A, MUTYH,
PSMD12, IMMT, DRC8, SLC27A4, REPS1, EPM2A, ARHGEF1, RBM28, SMG5, ATAD3A, RPL23A, IFNAR1, B4GALT7, STYXL1, COX5A, TMA16, TAF9, SPATA9, SLC37A3, RAD17, NUDT3, DYNC2I2, AK6, VPS26C, SLC35A2,
PSMG2, CEP76, CDC42, CCDC59, VEZF1, UBR4, RPL35, ARPC5L, EIF2B3, DIAPH1, TP53BP2, TAF10, SF3B2, CZIB, TMEM39B, SMIM8, JUND, IER3, FCHSD2, XRCC5, SNRPB, METTL5, ERCC1, DNM1, THOC3,
S100A13, PAIP2, FER, DGCR6L, CHTOP, C10orf88, TSSC4, NUDT19, CPSF1, ZNF341, GTF3C3, AUNIP, SART1, TUBB4B, MAPKAPK5, ABCB10, SLC20A1, NOB1, ZNF48, POLE4, DDX3X, WDR12, SYS1, POLR2J, PHF8,
CARF, ARID2, ZZZ3, XPOT, RGS9, PSMG3, IFRD1, YPEL1, TRAF6, RAG1, CUL9, VPS37D, FRG1, CHEK1, STT3B, IPO7, ZNF274, SNX19, PDCD6IP, EIF4ENIF1, AP5S1, PPM1D, PKP4, UCK2, GLO1,
ETFDH, C4orf46, STMN1, SH3BGRL3, PRKAB1, THEM4, RPL31, PRKDC, MCM4, GABPB1, DPH7, CD320, ZFP1, TAF4B, OLA1, MTIF2, ANKRD26, NFKBIE, OLFM2, HNRNPA3, SYP, LUC7L2, TENT5C, SSBP1, SNX12,
DPP9, PARL, KIF27, MISO1, JPT1, CKLF-CMTM1, CKLF, ZNF653, CSE1L, MFN2, TFPT, PRPF31, MYO9B, HBS1L, HAUS8, FADS2, DDX59, NCDN, KIF15, KIAA1143, KIAA0319L, HLCS, ERCC6, BOLA3, PHACTR4,
MIS18A, DRAP1, C11orf68, SRD5A3, KCTD5, TMEM170A, TM9SF1, DTX2, SNX5, RARS1, MGME1, AEN, LRRFIP2, IMPDH2, CLCC1, KIF1B, ALDOA, WDR27, LYRM4, HEXIM2, FARS2, C6orf120, VSIR, TMEM120A, RAD50,
CMTR1, C6orf136, VCL, TAF1B, SURF6, NOXA1, RCE1, ANXA2, SEH1L, KLF6, ZNF846, NDUFA11, DGCR2, VTI1B, SRSF5, RPS12, RNF220, RNF168, RNASEH2C, DYNLT1, NUP153, KEAP1, GTF3C6, DNAJA1, APTX,
VPS9D1, RINT1, RABGAP1L, PREB, PDE4A, CAPNS1, NECAP2, LONP1, CATSPERD, CALU, ZNF280D, UBA52, PDIA4, ECE1, ZNF487, TARBP1, SLC35A3, MOB3A, IZUMO4, RNF6, RMND5B, PGD, LRRC71, DHDDS, SF3B6,
RPS5, PLEKHM3, GATAD2A, ZCCHC7, MOV10, BCOR, SEPTIN5, RPL22, BLOC1S4, TRDMT1, SOAT1, RSAD1, LSM11, H2AZ2, AZIN1, TRIM27, SKP1, PRCC, NABP1, HSPE1-MOB4, HSPE1, HSPD1, BCAP29, TPM1, TAS1R1
